Organism: Mus musculus
Source: miEAA, GO Annotations indirect mature

microRNAs (8):
mmu-miR-1192, mmu-miR-290a-5p, mmu-miR-128-3p, mmu-miR-495-3p, mmu-miR-124-3p, mmu-miR-292a-5p, mmu-miR-3470b, mmu-miR-3087-3p

microRNA set: methionine biosynthetic process (GO:0009086)
